nitric oxide
Homo sapiens, DSigDB

Evidence: text mining of abstracts

Genes named with it (191):
- TLR4: PMID 21168541, 21607608, 20367576, 24697209, 20008536, 22005158
- ARHGEF7: PMID 23831540, 23168426, 23559285, 23852516, 21158907, 23159337
- DDAH2: PMID 21264497, 21921133, 22921743, 21130852, 24135074, 24135074
- IL5: PMID 21744329, 24621450, 24414739, 22385633, 22861198, 22826049
- CD55: PMID 21829754, 22121011, 22426796, 21190006, 20719980, 21795545
- SGSM3: PMID 23685379, 24449385, 23798878, 22076141, 21816662, 22280834
- IL27: PMID 21199257, 21358546, 23225199, 21194185, 20102341, 23266739
- PRDX2: PMID 23086942, 21854767, 20378416, 22762267, 20951469, 20236072
- NFKB1: PMID 20162295, 20595074, 20127048, 20823715, 19699290, 20651348
- IL6 (interleukin 6): PMID 20599987, 22144071, 21574295, 21619635, 23757943, 23188495
- SNAP25: PMID 19927239, 22911804, 20171265, 22626985, 24322886, 23827962
- DNAI1: PMID 22188824, 20703068, 24646246, 21156174, 20012170, 21200094
- SCD: PMID 24060824, 23011780, 24461342, 23968803, 19719386, 20045379
- IL18: PMID 21087100, 20725807, 20725807, 21611811, 21501630, 20674988
- SETD2: PMID 21820517, 22264788, 24101470, 21305324, 22811423, 22794181
- INSR: PMID 23338941, 22357965, 22238031, 24922793, 21677284, 23349480
- THBS1: PMID 22266027, 21453023, 21453023, 22169007, 22169007, 21164131
- ACHE: PMID 23307795, 23841480, 23247285, 20353912, 19783296, 24346069
- EDN1: PMID 20187749, 21748241, 21748241, 23259474, 21465139, 22150337
- CYBB: PMID 20838228, 23962038, 24192502, 21415386, 24829620, 20675566
- MTOR: PMID 22084718, 23724323, 23599434, 20929441, 23303400, 23255199
- STAT3: PMID 22417645, 24029664, 20022263, 22083490, 24135938, 23254638
- EPHB2: PMID 24704435, 20639509, 19968502, 23920342, 24016057, 24009846
- CD4: PMID 20032018, 20628205, 21171824, 20300815, 24312297, 21238620
- NSG1: PMID 21462292, 22028090, 23352974, 23176571, 22110346, 23583857
- TLR9: PMID 21860217, 22001237, 23384679, 23046187, 21947771, 21947771
- NDUFA5: PMID 24597749, 20487270, 22148861, 22170104, 20105182, 24239572
- MPO: PMID 22377943, 20064836, 19888641, 22222559, 21820603, 23521363
- SERPINB2 (serpin family B member 2): PMID 19307033, 19307033, 20697946, 20879833, 22732180, 22732180
- CD34: PMID 20496803, 21445830, 23594423, 24830296, 19903503, 23126402
- KNG1: PMID 20567501, 25043181, 21420742, 21890688, 21550415, 22628377
- DECR1: PMID 20369293, 20854922, 20550504, 21530582, 21410970, 22282475
- ASS1: PMID 22980328, 22980328, 21835190, 21132021, 24884799, 20875803
- FN1: PMID 21171150, 20973746, 20435094, 21673451, 20203421, 20656893
- MMP14: PMID 23864695, 21245212, 21573134, 22314978, 20567233, 23920342
- ATN1: PMID 20223291, 20459314, 21642398, 23824318, 23291757, 22343413
- XDH (xanthine dehydrogenase): PMID 24105899, 23962038, 18955343, 20339146, 22634069, 21787183
- JAK2: PMID 22131998, 24135938, 20828402, 21477644, 21477644, 20070213
- GLI2: PMID 21469088, 22040060, 20885976, 19195864, 22978290, 23425360
- GJA1: PMID 23785332, 21354308, 24611056, 25015799, 25015799, 25015806
- HSPA4: PMID 22288105, 24226906, 20478661, 23602099, 24049535, 22022485
- PPARG: PMID 20629738, 21798594, 24344561, 20370579, 24288535, 19754225
- ABCA1: PMID 23541881, 22621159, 21245212, 21705843, 24828204, 24016057
- GCH1: PMID 23055978, 22790966, 21693765, 20337596, 23918001, 24136375
- PCNA: PMID 23007408, 24510281, 24510281, 22088249, 22512358, 22339616
- ATP8A2: PMID 21513343, 23651209, 20204779, 21855397, 21188800, 21277988
- IL10: PMID 20838807, 21204944, 20145096, 21297153, 23300301, 22105892
- VEGFA (vascular endothelial growth factor A): PMID 21651424, 22112356, 20035428, 22387019, 21977870, 20556584
- VIP: PMID 21188800, 24643973, 20543004, 22328414, 21468929, 21795545
- CASP8 (caspase 8): PMID 21940970, 19656586, 21394492, 21336971, 20005201, 20407077
- MMP13: PMID 21208635, 20524115, 20524115, 23565184, 21820071, 21745583
- OPTN: PMID 22496921, 21069737, 22416970, 20542117, 23740581, 22264036
- PTGS1: PMID 22113581, 23305993, 23554161, 20427758, 22578329, 23271799
- EGF (epidermal growth factor): PMID 22615884, 22402452, 20506358, 22418933, 25013941, 23652054
- AKR1B1: PMID 24121486, 21543898, 22281525, 21637955, 19821763, 20392265
- VTRNA1-1 (vault RNA 1-1): PMID 20674855, 23585723, 23585723, 23357565, 23607427, 23920479
- SIRT1: PMID 20102704, 22313457, 21810449, 23135374, 21196578, 23297346
- DLD: PMID 20307898, 20369293, 22285727, 21767805, 24944862, 19674814
- ISYNA1: PMID 20638951, 20071630, 20537534, 19879370, 19732945, 22990104
- NR3C1: PMID 23251759, 21325249, 23087141, 21413860, 23762334, 23652592
- JUP: PMID 20398322, 22990842, 23918969, 21914816, 19840272, 20336505
- UBL4A: PMID 20102445, 20102445, 24625456, 22649311, 22940110, 22692768
- PLXNA3: PMID 23804681, 21961398, 20502765, 25057240, 24551855, 21388443
- CD86: PMID 21074614, 22492217, 22387073, 21998115, 24198655, 22709481
- DIANPH: PMID 23151985, 22010784, 24255895, 21094691, 22958493, 19473197
- TYRP1: PMID 22110378, 21325249, 20919939, 21699488, 20677912, 23299480
- VASP: PMID 23763290, 24721796, 19798690, 24780647, 20813203, 22932701
- SOD1: PMID 21172313, 20815790, 20864475, 23603358, 20400523, 22280834
- REXO1L1P: PMID 23540584, 24561894, 21117318, 22586906, 20589735, 24106672
- IRF6: PMID 21129481, 21354265, 20670123, 23443162, 24116281, 21535527
- DDR2: PMID 23742474, 22360279, 21654812, 21669105, 21951425, 21844798
- ICAM1: PMID 24903630, 24296950, 22094067, 24472273, 24312297, 19903503
- NDUFA2: PMID 21185917, 20232108, 22306767, 22808181, 24460523, 20721471
- CYP2C8 (cytochrome P450 family 2 subfamily C member 8): PMID 20130225, 22140051, 20610807, 20610807, 21940400, 20032512
- NR3C2: PMID 23729588, 24831808, 19778545, 23207724, 23710823, 22274801
- NELFCD: PMID 23304101, 22982718, 22222559, 20027485, 20194441, 20495208
- COX8C: PMID 23998738, 22778102, 24611485, 24019899, 23093981, 22621780
- VCAM1: PMID 22763346, 24903630, 22914206, 24820736, 24472273, 19195864
- PDE5A (phosphodiesterase 5A): PMID 20662742, 23321631, 22248110, 23597052, 21791006, 20400523
- TP53 (tumor protein p53): PMID 23009756, 23360948, 24759730, 20382856, 21462292, 22174378
- SHBG: PMID 24476472, 23740632, 22496969, 22164745, 21090536, 21897291
- PON2: PMID 23301880, 20332540, 22227066, 21922312, 23626480, 22168506
- AURKB (aurora kinase B): PMID 23203119, 24283937, 21889039, 24855644, 23773784, 23773784
- HSD11B1: PMID 20374256, 23312214, 23804534, 22821988, 22425811, 23540293
- TRAPPC9 (trafficking protein particle complex subunit 9): PMID 21321748, 22442963, 23541649, 22567318, 21306150, 24918289
- IFNG: PMID 20804533, 20352449, 20145547, 23762603, 22729230, 20563916
- ATP1B1: PMID 19955233, 20419444, 22982781, 23287580, 24060824, 23011780
- CASP3: PMID 22621159, 21559306, 22997553, 22079039, 22882408, 22197894
- ACE: PMID 20966764, 22738966, 24255895, 22136292, 20144258, 22489226
- HIF1A: PMID 20194441, 20380593, 20172305, 20657921, 22629856, 19741170
- ST3GAL4: PMID 20603171, 20213314, 22803804, 25050255, 22759594, 21930763
- MTG1: PMID 21693765, 20513359, 24632084, 20418482, 21422102, 24030421
- CYCS: PMID 20865398, 22924640, 22803508, 20649555, 23543476, 21503714
- SLC17A5: PMID 23126657, 21702225, 21463624, 22210450, 23718058, 22778404
- MMP9: PMID 19998484, 23554866, 24333402, 24333402, 18838197, 23767288
- CHUK (component of inhibitor of nuclear factor kappa B kinase complex): PMID 21701257, 21168541, 24813730, 21139339, 22197662, 20554329
- IL1B: PMID 23682210, 20625716, 24914808, 22978105, 22978105, 20487209
- CCL4L2: PMID 21159713, 20564498, 20134098, 21309808, 22514713, 21250975
- EDNRA: PMID 24744731, 19730256, 24275556, 24421352, 21979801, 24777255
- RNASEH2A (ribonuclease H2 subunit A): PMID 21793225, 22520468, 24502636, 21893401, 23016489, 22083926
- WDTC1: PMID 22584413, 20852039, 22150675, 20820881, 24780647, 23497445
- PTK2B: PMID 23144940, 20448349, 22942179, 23554945, 23416152, 23971717
- F9: PMID 23322450, 24959425, 23883809, 23883809, 24296434, 23610373
- TLR2: PMID 20459083, 19769970, 19468929, 20329742, 23425360, 22407307
- ROCK1: PMID 23010490, 20145096, 21665962, 20023176, 22139003, 21975566
- GCG: PMID 21752156, 23618260, 20933560, 20933560, 22357961, 22357961
- NONO: PMID 23160153, 20621145, 21166960, 23749230, 21554895, 21554895
- AATF (apoptosis antagonizing transcription factor): PMID 22512543, 20043811, 20134111, 22587993, 23360268, 20223382
- MMP2: PMID 23816836, 23077110, 22829064, 21366703, 20882590, 20435582
- INS: PMID 23019607, 22403256, 21114984, 21610226, 23259474, 20706881
- ESR1: PMID 24530925, 22099601, 20519370, 20084388, 22807935, 23922737
- IFNA1: PMID 21354265, 22729230, 24444308, 21338997, 24755669, 21755007
- HMOX1: PMID 22664312, 20172305, 22440903, 20378994, 21108657, 21316255
- PNPLA3: PMID 23439372, 23904036, 24860147, 22751257, 21876963, 24594449
- SLC7A1: PMID 24669281, 21909956, 23155039, 22563824, 23989908, 22912922
- CAV3: PMID 22649431, 22902133, 23984323, 20080986, 20585024, 20585024
- HEBP1 (heme binding protein 1): PMID 23064101, 20632932, 20446769, 22682031, 22272327, 20104260
- NFKB2 (nuclear factor kappa B subunit 2): PMID 22135898, 22594105, 24699048, 20823715, 22678722, 20487209
- ARG1: PMID 22558235, 22827286, 23075998, 22120633, 22483960, 20230403
- MYD88: PMID 23749230, 22761329, 24780563, 23908488, 20023007, 21422180
- BCL2: PMID 20452578, 23240504, 19656586, 21394492, 22227066, 21672380
- F3: PMID 20357700, 21423288, 21851051, 24036104, 23281161, 24647077
- KDR: PMID 21445830, 24344561, 24486216, 20973746, 21640973, 21915494
- TYR (tyrosinase): PMID 23194745, 23956189, 24665696, 22929006, 20380290, 23209910
- MAPK8 (mitogen-activated protein kinase 8): PMID 21472432, 20096283, 22897701, 21690090, 22758221, 21621526
- CDT1: PMID 23027614, 21134443, 21134443, 23995645, 23995645, 23360948
- BDNF-AS: PMID 23073213, 22265330, 20398920, 22393127, 22393127, 21699542
- IL13: PMID 24248037, 20118204, 21307634, 23302264, 23344779, 23214309
- FGF13: PMID 21627461, 24126824, 21294443, 22304432, 22304432, 20723011
- CFB: PMID 24704511, 20008913, 20183983, 22895381, 23584547, 23019815
- MMP1: PMID 20584750, 23199242, 21998115, 23565184, 21963884, 22922824
- IDO1: PMID 20712449, 23957174, 21352202, 22421969, 23225199, 20368733
- TXN: PMID 19617199, 21324905, 20382856, 20550962, 20550962, 20550962
- GPX1: PMID 24481130, 21904294, 21909956, 23031185, 22912922, 23877849
- P2RY2: PMID 23355252, 22733661, 24165499, 24530476, 20939852, 20852039
- IL2: PMID 25049661, 18955335, 20825367, 21376097, 23717093, 22486611
- CYGB: PMID 23710929, 22941045, 23289296, 20211245, 24453075, 23696808
- FAM20C (FAM20C golgi associated secretory pathway kinase): PMID 22148503, 24605112, 21487413, 22814268, 22299536, 20716276
- VWF: PMID 21663646, 22384546, 22907982, 21171150, 24033940, 24400144
- DHFR: PMID 19933272, 22560150, 21597006, 20643772, 21836066, 23977025
- PVALB: PMID 22420848, 20675541, 20675543, 21829754, 22465476, 23388387
- AGT (angiotensinogen): PMID 20397686, 22679436, 23882224, 23863466, 20937440, 23993292
- PHETA1: PMID 24049928, 20869394, 20232079, 21167929, 21317305, 21856162
- CSF2: PMID 22819802, 18838197, 23017141, 20329742, 21870472, 22490680
- NOX4: PMID 21415386, 20797565, 23001844, 22465347, 24701562, 20160535
- ANG: PMID 22118534, 23408167, 21283834, 21270093, 20661711, 24089375
- LDHA: PMID 23313377, 20849214, 22960992, 22035196, 20346925, 21216281
- ADCY8: PMID 22222438, 20336438, 20166926, 21893992, 21779400, 20870737
- MEOX2: PMID 24184441, 22221584, 23319631, 21415386, 21067819, 24013762
- POLD4: PMID 23178406, 23598944, 23269906, 20639509, 24016057, 24200868
- ARCN1: PMID 20210889, 21378438, 23107283, 25018231, 23236338, 21174112
- KRIT1: PMID 22005645, 24855644, 23749853, 23802593, 22451021, 20185128
- GFAP: PMID 24374291, 21082337, 24278343, 20707635, 23821031, 22762267
- ALB: PMID 22189769, 19875719, 22120089, 22505638, 22787488, 23734574
- ALOX5: PMID 20599987, 23991239, 22448213, 22448213, 22095955, 22095955
- CASP9: PMID 22227066, 23186264, 22089262, 21336971, 21143607, 20848084
- MMP3 (matrix metallopeptidase 3): PMID 22997976, 22997976, 24402420, 21998115, 20495569, 20211321
- TNF: PMID 24685698, 22160395, 20431840, 21307132, 20193014, 21574295
- RYR1 (ryanodine receptor 1): PMID 21463021, 20204724, 22036948, 22036948, 22366318, 23867002
- PPT1: PMID 21538934, 25039188, 19890628, 21389724, 20035962, 22391068
- HBG2: PMID 23333819, 21457702, 21678920, 20634335, 22807935, 22395119
- ARG2: PMID 20372170, 21297024, 22092728, 23311438, 22590735, 22860052
- TAOK1: PMID 20433075, 22451391, 20929426, 23707329, 22699114, 21673972
- CBL: PMID 22687882, 21502283, 24252308, 22819108, 24019821, 24019821
- SELE: PMID 21673972, 22812684, 21810449, 21381877, 23261642, 24695240
- CD8A: PMID 22110693, 23579397, 21570187, 22110391, 21387108, 22975588
- STAT1: PMID 22131032, 23041519, 20507977, 21680779, 22177846, 21477797
- MMEL1: PMID 22902542, 20363914, 20079717, 19046781, 19818442, 23261642
- IGFBP1: PMID 22433498, 23338941, 22466317, 19745837, 22470446, 22123209
- PRRT2: PMID 22935824, 21163312, 21984538, 20349204, 19893317, 24291637
- RNASE3: PMID 21819054, 21303302, 23638314, 23638314, 21143509, 24073408
- CALCA: PMID 22863710, 23554485, 21389724, 20704677, 22788114, 22815557
- LYZ: PMID 20510368, 24743130, 23978564, 22929006, 23732847, 22155323
- IL4: PMID 20603118, 21574295, 22582289, 24141611, 23225199, 20032720
- PRDX1: PMID 22221911, 24289074, 23269909, 23269909, 21453190, 21098483
- SLC25A20: PMID 24250424, 22860397, 20100565, 19925832, 23433090, 25098248
- CSF2RA: PMID 24833707, 24827638, 20105301, 21763345, 21984946, 21867767
- MAPK3 (mitogen-activated protein kinase 3): PMID 22944913, 20004665, 22474320, 23441482, 23820266, 22510152
- ACKR5: PMID 20978713, 20978713, 24205424, 21827668, 21910048, 23594231
- LEP: PMID 22679436, 20071611, 24574422, 21216301, 21970701, 20532036
- HBB: PMID 22196161, 21692690, 23611789, 24459866, 21808057, 23915101
- CXXC1: PMID 22169007, 23415750, 23068427, 24192281, 20814198, 20497690
- POMC: PMID 23484188, 23251939, 23251939, 21606444, 20937263, 22775473
- ROS1: PMID 23550772, 24646246, 21473122, 20849214, 20560781, 22001237
- APP: PMID 22550546, 20567985, 22486171, 20736023, 20736023, 21371311
- RHO: PMID 21956527, 20951158, 21091482, 22593066, 24628966, 21593387
- MTR: PMID 20434172, 21653539, 22757756, 23762603, 22564548, 21269953
- PLAT: PMID 23478656, 20736961, 20736961, 21630658, 22024794, 21521165
- ADM: PMID 22079286, 23880804, 20433427, 23867466, 20864086, 23316263
- NOS3: PMID 20225207, 21237248, 20184889, 24025168, 22144312, 23829234
- EREG: PMID 20680937, 21279340, 20519370, 20406679, 24731151, 23567797
